Organism: Drosophila melanogaster
Source: FlyEnrichr library GO Biological Process GeneRIF Predicted zscore
Set type: genes predicted for the term from their co-expression with genes already linked to it

Genes (101):
Ada, Apc2, aph-1, Arl1, Art1, asf1, asl, asun, atms, aurB, bam, BEAF-32, BigH1, borr, Bub3, cact, Caf1-55, cav, Cdc6, Cdk1, Corp, CSN1b, CSN3, CSN6, CSN8,
csul, Cul1, CycC, dup, e(r), e(y)2, ea, ebi, elgi, Fign, gammaTub23C, Gos28, grau, GstO2, gus, HDAC1, Hel25E, Hen1, His2Av, holn1, HP1c, HP4, Hpf1, hpo, icln,
ix, JMJD6, Kap-alpha3, Kdm4A, kuk, mad2, mago, Mcm10, MED22, Mocs2B, mol, MRG15, mTTF, Nedd8, Nxt1, pch2, pea, Pgam5, pim, polo, pont, PQBP1, Prx3, Psf1, Psf2,
r2d2, Rcc1, ric8a, rumi, san, Sce, SkpA, slx1, SmD1, Smn, Snp, Snr1, Spc25, Stim, STUB1, Su(fu), Su(var)205, sub, SuUR, Tctp, TFAM, tor, Torsin, U2af50, Wdr82,
YL-1

Gene set: thymine metabolic process (GO:0019859)
